Organism: Caenorhabditis elegans
Source: Gene Ontology annotations
Aspect: biological process
Evidence codes: IBA biological aspect of ancestor

Genes annotated directly (1):
- tdrd-3 (Survival of motor neuron-related-splicing factor 30;Tudor domain-containing protein): involved in, IBA

GO term: siRNA-mediated heterochromatin formation
The formation of heterochromatin into a heterochromatin domain by a process mediated by a small interfering siRNA.
Identifier: GO:0141194
Parent terms: is a regulatory ncRNA-mediated heterochromatin formation
